myeloid cell differentiation
Xenopus tropicalis, Gene Ontology annotations

The process in which a relatively unspecialized myeloid precursor cell acquires the specialized features of any cell of the myeloid leukocyte, megakaryocyte, thrombocyte, or erythrocyte lineages.

Identifier: GO:0030099
Parent terms: is a cell differentiation; part of hemopoiesis
Child terms with annotated genes: myeloid leukocyte differentiation (9); erythrocyte differentiation (28); megakaryocyte differentiation (2); platelet formation (2); myeloid cell development (17)
Aspect: biological process
Evidence codes: IBA biological aspect of ancestor; IEA electronic annotation; IMP mutant phenotype

Genes annotated directly (6):
- tet2 (tet methylcytosine dioxygenase 2): involved in, IBA
- cebpe (CCAAT enhancer binding protein epsilon): involved in, IBA
- cebpa (CCAAT enhancer binding protein alpha): involved in, IBA
- zfpm1 (zinc finger protein, FOG family member 1): acts upstream of or within, IEA
- nbeal2 (neurobeachin like 2): acts upstream of or within, IEA
- spib (Spi-B transcription factor): acts upstream of or within, IMP PMID:18594023

Further genes annotated to more specific terms (37):
atp5if1 batf casp3.2 cdin1 csf1r csf3 cul4a efna2 epas1 epo flvcr1 hba-l3 hba-l4 hba1 hba2 hba3 hba4 hbe1 hbe1.2 hbg1 hbg2 hbz jagn1 jak2 lmo2
LOC100216007 LOC101735171 mpl nemp1 pir sbno2 slc25a38 smim1 tcta tnfrsf11a uba5 XB5745823
